Organism: Danio rerio
Source: Alliance of Genome Resources disease annotations
Evidence codes: IEA electronic annotation

Associated genes (37):
- il17a/f3 (interleukin 17a/f3): marker via orthology, IEA based on Il17f (Rno)
- hbl1 (hexose-binding lectin 1): implicated via orthology, IEA based on MBL2 (Hsa)
- hp (haptoglobin): marker via orthology, IEA based on HP (Hsa)
- tnfa (tumor necrosis factor a (TNF superfamily, member 2)): implicated via orthology, IEA based on TNF (Hsa) | marker via orthology, IEA based on TNF (Hsa)
- pecam1b (platelet and endothelial cell adhesion molecule 1b): marker via orthology, IEA based on Pecam1 (Rno)
- csf3a (colony stimulating factor 3 (granulocyte) a): marker via orthology, IEA based on CSF3 (Hsa) | implicated via orthology, IEA based on CSF3 (Hsa)
- c3b.2 (complement C3b, tandem duplicate 2): marker via orthology, IEA based on C3 (Hsa)
- c3a.3 (complement C3a, tandem duplicate 3): marker via orthology, IEA based on C3 (Hsa)
- crp3 (C-reactive protein 3): marker via orthology, IEA based on CRP (Hsa)
- c3a.1 (complement C3a, tandem duplicate 1): marker via orthology, IEA based on C3 (Hsa); IEA based on C3 (Rno)
- crp4 (C-reactive protein 4): marker via orthology, IEA based on CRP (Hsa)
- apcs (amyloid P component, serum): marker via orthology, IEA based on CRP (Hsa)
- crp5 (c-reactive protein, pentraxin-related 5): marker via orthology, IEA based on CRP (Hsa)
- tlr1 (toll-like receptor 1): implicated via orthology, IEA based on Tlr6 (Rno)
- itgb3b (integrin subunit beta 3b): marker via orthology, IEA based on Itgb3 (Rno)
- c3b.1 (complement C3b, tandem duplicate 1): marker via orthology, IEA based on C3 (Hsa)
- cat (catalase): implicated via orthology, IEA based on Cat (Rno)
- c3a.6 (complement C3a, tandem duplicate 6): marker via orthology, IEA based on C3 (Hsa)
- mpx (myeloid-specific peroxidase): marker via orthology, IEA based on MPO (Hsa)
- il1b (interleukin 1, beta): implicated via orthology, IEA based on IL1B (Hsa)
- mmp9 (matrix metallopeptidase 9): marker via orthology, IEA based on MMP9 (Hsa)
- sftpbb (surfactant protein Bb): implicated via orthology, IEA based on SFTPB (Hsa) | marker via orthology, IEA based on SFTPB (Hsa)
- crp7 (C-reactive protein 7): marker via orthology, IEA based on CRP (Hsa)
- crp6 (C-reactive protein 6): marker via orthology, IEA based on CRP (Hsa)
- epx (eosinophil peroxidase): marker via orthology, IEA based on MPO (Hsa)
- hbl4 (hexose-binding lectin 4): implicated via orthology, IEA based on MBL2 (Hsa)
- hbl2 (hexose-binding lectin 2): implicated via orthology, IEA based on MBL2 (Hsa)
- il1rl1 (interleukin 1 receptor-like 1): marker via orthology, IEA based on Il1rl1 (Rno)
- c3a.4 (complement C3a, tandem duplicate 4): marker via orthology, IEA based on C3 (Rno); IEA based on C3 (Hsa)
- mbl2 (mannose binding lectin 2): implicated via orthology, IEA based on MBL2 (Hsa) | marker via orthology, IEA based on SFTPD (Hsa), Sftpd (Rno)
- itgb3a (integrin subunit beta 3a): marker via orthology, IEA based on Itgb3 (Rno)
- tnfb (tumor necrosis factor b (TNF superfamily, member 2)): implicated via orthology, IEA based on TNF (Hsa) | marker via orthology, IEA based on TNF (Hsa)
- sftpba (surfactant protein Ba): marker via orthology, IEA based on SFTPB (Hsa), Sftpb (Rno) | implicated via orthology, IEA based on SFTPB (Hsa)
- il17a/f1 (interleukin 17a/f1): marker via orthology, IEA based on Il17f (Rno)
- c3a.2 (complement C3a, tandem duplicate 2): marker via orthology, IEA based on C3 (Rno); IEA based on C3 (Hsa)
- si:ch211-226m16.2 (si:ch211-226m16.2): marker via orthology, IEA based on CHI3L1 (Hsa)
- csf3b (colony stimulating factor 3 (granulocyte) b): marker via orthology, IEA based on CSF3 (Hsa) | implicated via orthology, IEA based on CSF3 (Hsa)

Further genes annotated to more specific terms (8):
- ace (angiotensin I converting enzyme (peptidyl-dipeptidase A) 1)
- ada (adenosine deaminase)
- edn1 (endothelin 1)
- galca (galactosylceramidase a)
- galcb (galactosylceramidase b)
- il13 (interleukin 13)
- tlr5a (toll-like receptor 5a)
- tlr5b (toll-like receptor 5b)

Disease: bacterial pneumonia
A pneumonia involving inflammation of the lungs caused by bacteria.
Identifier: DOID:874
Synonyms: bacterial pneumonias; gram-negative pneumonia; pneumonia due to other gram-negative bacteria
Parent terms: is a pneumonia; is a Bacterial Lung Diseases
Child terms with annotated genes: aspiration pneumonia (3); Legionnaires' disease (7); Mycoplasma pneumoniae pneumonia (12)
